Set: NAN 190
Species: Homo sapiens
Database: Harmonizome dataset DGIdb Drug Targets 2026
Description: An N-alkylpiperazine that consists of (2-methoxyphenyl)piperazine in which the amine hydrogen is substituted by a 4-(2-phthalimido)butyl group. (Chemical Entities of Biological Interest Ontology, CHEBI_64131)
Link: https://dgidb.org/results?searchType=drug&searchTerms=NAN 190
Set type: drug
Association: protein-drug associations by data aggregation and curation
Measurement: association by data aggregation

Genes (8):
HTR1F, ADRA1B, ADRA1D, ADRA1A, HTR1A, DRD1, ALDH1A1, HSD17B10
